GO term: transcription coregulator activity
Species: Bos taurus
Database: Gene Ontology annotations
Description: A transcription regulator activity that modulates the transcription of specific gene sets via binding to a DNA-binding transcription factor at a specific genomic locus, either on its own or as part of a complex. Coregulators often act by altering chromatin structure and modifications. For example, one class of transcription coregulators modifies chromatin structure through covalent modification of histones. A second class remodels the conformation of chromatin in an ATP-dependent fashion. A third class modulates interactions of DNA-bound DNA-binding transcription factors with other transcription coregulators.
Identifier: GO:0003712
Synonyms: transcription cofactor activity; transcription coreceptor activity; transcriptional co-regulator
Parent terms: is a transcription regulator activity
Child terms with annotated genes: transcription coactivator activity (187); transcription corepressor activity (128)
Aspect: molecular function
Evidence codes: IBA biological aspect of ancestor; IEA electronic annotation; ISS sequence or structural similarity

Genes annotated directly (7):
- AIP (aryl hydrocarbon receptor interacting protein): enables, IEA; ISS
- ATF7IP (activating transcription factor 7 interacting protein): enables, IBA; IEA
- DDX1 (DEAD-box helicase 1): enables, ISS
- LMO4 (LIM domain only 4): enables, IBA; IEA
- MED1 (mediator complex subunit 1): enables, IEA; ISS; IBA
- MED26 (mediator complex subunit 26): enables, IEA; ISS; IBA
- THRAP3 (thyroid hormone receptor associated protein 3): enables, IBA; IEA

Genes annotated directly: enables, IBA (35):
- MED30 (mediator complex subunit 30)
- BCLAF1 (BCL2 associated transcription factor 1)
- ZNF410 (zinc finger protein 410)
- LDB2 (LIM domain binding 2)
- AFF2 (ALF transcription elongation factor 2)
- GPS2 (G protein pathway suppressor 2)
- LPXN (leupaxin)
- MCIDAS (multiciliate differentiation and DNA synthesis associated cell cycle protein)
- ZNF653 (zinc finger protein 653)
- RAD54L2 (RAD54 like 2)
- MED21 (mediator complex subunit 21)
- MAMSTR (MEF2 activating motif and SAP domain containing transcriptional regulator)
- PHF10 (PHD finger protein 10)
- KDM3B (lysine demethylase 3B)
- MED29 (mediator complex subunit 29)
- GMNC (geminin coiled-coil domain containing)
- CCAR2 (cell cycle and apoptosis regulator 2)
- ZXDB (zinc finger, X-linked, duplicated B)
- SMARCD1 (SWI/SNF related, matrix associated, actin dependent regulator of chromatin, subfamily d, member 1)
- FUS (FUS RNA binding protein)
- NPAT (nuclear protein, coactivator of histone transcription)
- HMGA2 (high mobility group AT-hook 2)
- KAT6B (lysine acetyltransferase 6B)
- DAXX (death domain associated protein)
- SMARCD2 (SWI/SNF related, matrix associated, actin dependent regulator of chromatin, subfamily d, member 2)
- A0A3Q1M683
- TRIM66 (tripartite motif containing 66)
- TRIM33 (tripartite motif containing 33)
- AFF3 (ALF transcription elongation factor 3)
- TCERG1 (transcription elongation regulator 1)
- PBXIP1 (PBX homeobox interacting protein 1)
- GTF2A1L (general transcription factor IIA subunit 1 like)
- AKIRIN2 (akirin 2)
- KDM3A (lysine demethylase 3A)
- KAT6A (lysine acetyltransferase 6A)

Genes annotated directly: enables, IEA (41):
- AEBP2 (AE binding protein 2)
- ARID3A (AT-rich interaction domain 3A)
- BCL3 (BCL3 transcription coactivator)
- BTAF1 (B-TFIID TATA-box binding protein associated factor 1)
- CREBBP (CREB binding protein)
- DHX9 (DExH-box helicase 9)
- EP300 (E1A binding protein p300)
- FOXP3 (forkhead box P3)
- KAT2B (lysine acetyltransferase 2B)
- LOC784572 (transcription factor SPT20 homolog)
- MED10 (mediator complex subunit 10)
- MED11 (mediator complex subunit 11)
- MED12 (mediator complex subunit 12)
- MED12L (mediator complex subunit 12L)
- MED13 (mediator complex subunit 13)
- MED13L (mediator complex subunit 13L)
- MED15 (mediator complex subunit 15)
- MED19 (mediator complex subunit 19)
- MED20 (mediator complex subunit 20)
- MED22 (mediator complex subunit 22)
- MED24 (mediator complex subunit 24)
- MED31 (mediator complex subunit 31)
- MED6 (mediator complex subunit 6)
- MED7 (mediator complex subunit 7)
- MED8
- MED9 (mediator complex subunit 9)
- NAB1 (NGFI-A binding protein 1)
- NAB2 (NGFI-A binding protein 2)
- NFKBIZ (NFKB inhibitor zeta)
- NRIP1 (nuclear receptor interacting protein 1)
- NSD1 (nuclear receptor binding SET domain protein 1)
- PPARGC1A (PPARG coactivator 1 alpha)
- PPARGC1B (PPARG coactivator 1 beta)
- PPRC1 (PPARG related coactivator 1)
- PTPN14 (protein tyrosine phosphatase non-receptor type 14)
- RALY (RALY heterogeneous nuclear ribonucleoprotein)
- SUPT20H (SPT20 homolog, SAGA complex component)
- TP53BP1 (tumor protein p53 binding protein 1)
- TRIM28 (tripartite motif containing 28)
- YAP1 (Yes1 associated transcriptional regulator)
- ZBTB46 (zinc finger and BTB domain containing 46)

Genes annotated directly: enables, IEA; IBA (6):
MED17, E1BNS4, MED18, MED14, E1BJ71, MED4

Further genes annotated to more specific terms (260):
A0A3Q1MMC8, AATF, ACTN2, ACTN4, AJUBA, ANKRD1, APEX1, ARGLU1, ARID1A, ARID5B, ARK2N, ARL2BP, ATN1, ATXN7L3, BASP1, BCL9, BCL9L, BCORL1, BEND6, BRCA1, BRD7, BUD31, C1QBP, CABIN1, CALCOCO1,
CAMTA2, CARM1, CASP8AP2, CBFA2T2, CBFA2T3, CBFB, CCAR1, CCDC124, CCDC62, CCND1, CD274, CDCA4, CEBPG, CEBPZ, CHD4, CIRSR, CITED1, CITED2, CITED4, CNOT7, CNOT9, CRTC2, CRTC3, CTBP1, CTBP2,
CTNNB1, DAZAP2, DDX17, DDX54, DEAF1, DNAJB1, DYRK1A, DYRK1B, EFCC1, EID2, ELANE, ENY2, F1MEW7, F1MH28, FHL2, FHL5, FOXH1, G3MYD1, HCFC1, HCFC2, HDAC1, HDAC3, HDAC7, HIF1AN, HIPK2,
HMGB2, HR, HSBP1, HSBP1L1, HSPA1A, ID2, ID3, ID4, ING4, IRF2BP2, IRF4, JADE1, JAZF1, JMY, JUP, KAT2A, KAT5, KAT8, KCTD1, KCTD15, KDM1A, KDM4C, KDM5B, KMT2E, LDB1,
LIMD1, LMCD1, LMO1, LMO2, LMO3, LOC100299757, LOC786363, LPIN3, MAD2L2, MAML1, MAML2, MAML3, MAP3K10, MED16, MED27, MID2, MIDEAS, MIER2, MIER3, MMS19, MRTFA, MRTFB, MTA1, MTA3, MTDH,
MYBBP1A, MYCBP, MYOCD, MYSM1, NACA, NCOA1, NCOA2, NCOA3, NCOA4, NCOA6, NCOA7, NCOR1, NCOR2, NIBAN2, NIPBL, NOC2L, NOTCH1, NOTCH2, NOTCH4, NR0B1, NR0B2, NUP98, PARK7, PARP10, PARP14,
PARP9, PDLIM1, PHF12, PHF24, PIAS4, PKN1, POU2AF1, POU2AF2, PRDM8, PRKCB, PRMT5, PSIP1, PSMC3IP, RAP2C, RBFOX2, RBM14, RCOR1, RCOR2, RELA, RERE, RNF20, RRP1B, RUNX1T1, RUVBL1, RUVBL2,
RWDD1, RYBP, SAP18, SAP30, SAP30L, SCAI, SDR16C5, SETD5, SFMBT1, SFMBT2, SFR1, SIN3A, SIN3B, SIRT1, SLC30A9, SMAD7, SMARCA2, SMARCA4, SMARCB1, SMYD1, SNW1, SPEN, SRA1, SRCAP, SS18,
SS18L1, SSBP3, SSBP4, STING1, SUB1, SUPT7L, TACC1, TADA1, TADA2A, TADA2B, TADA3, TAF5L, TAF6L, TAF9, TBL1X, TBL1XR1, TDRD3, TGFB1I1, TLE2, TLE3, TLE5, TMF1, TOX3, TP53INP1, TP53INP2,
TRERF1, TRIB3, TRIM14, TRIM15, TRIM24, TRIM32, TRIM38, TRIM62, TRIM8, TRIP4, TSC22D1, UBE2L3, URI1, USP16, USP21, UXT, VGLL2, WBP2, WBP2NL, WDR77, WNT4, WTIP, WWC1, WWOX, XPC,
ZFPM1, ZFPM2, ZMIZ1, ZMIZ2, ZMYND11, ZMYND8, ZNF366, ZNF451, ZNF541, ZXDC
